granulocyte chemotaxis (GO:0071621)
Danio rerio, FishEnrichr library GO Biological Process 2018

Set type: genes annotated to a Gene Ontology biological process

Genes (48):
si:rp71-17i16, srp54, cxcl20, spint1a, lyn, lta4h, ccl36, csf3b, duox, scg2b, cxcl18b, rac1a, trim33, LOC100334604, s1pr4, cxcl8b, pik3cg, ccl20b, ccl32a, ccl38a, myd88, ccl39.6, ccl25b, rac2, cxcl19,
cxcl32b, scg2a, cxcr2, ccl19a, LOC100002392, ccl34b, tnfrsf1a, cxcl8a, ccl35, nsmaf, LOC101883994, aanat2, ccl25a, ccl20a, LOC101884623, LOC567656, cxcl11.7, ccl38, wasb, il1b, ccl19b, xcl32a, ccl44
